Organism: Mus musculus
Source: Enrichr library ChEA 2022
Set type: target genes near binding peaks of a transcription factor in ChIP experiments
Resource: https://maayanlab.cloud/chea3/

Genes (2241):
A2m Aaas Aatf Aatk Abca2 Abca3 Abcb8 Abcc4 Abcc5 Abcd3 Abce1 Abcg1 Abcg2 Abhd1 Abhd8 Abi1 Ablim2 Abtb2 Acad10 Acbd6 Ace Aco1 Aco2 Acot1 Acot2
Acot4 Acot6 Acsl3 Actg1 Actl6b Actr1b Acvr2a Ada Adam19 Adam22 Adam9 Adamts2 Adamts8 Adamtsl4 Adck1 Adcy1 Adcy9 Add3 Adh5 Adhfe1 Adipor1 Adm2 Adora2b Adpgk Adra1d
Adra2c Adrb1 Adrb3 Adrm1 Afg3l2 Aggf1 Agpat2 Agpat5 Ahctf1 Ahdc1 Ahi1 Ak3 Akap1 Akap10 Akap12 Alad Alas1 Aldh1a2 Aldh7a1 Alg1 Alg12 Alg5 Alg9 Alkbh2 Alkbh4
Alkbh5 Aloxe3 Als2 Als2cl Alx3 Amd1 Amh Amigo2 Amn Anapc10 Anapc11 Anapc13 Anapc7 Angptl4 Angptl6 Ankib1 Ankrd10 Ankrd13a Ankrd13c Ankrd27 Ankrd37 Ankrd40 Ankrd46 Ankrd54 Anln
Anp32b Antxr1 Antxr2 Ap1g1 Ap2b1 Ap3b1 Ap3b2 Apba2 Apbb2 Api5 Aplp2 Apoc1 Apom App Appbp2 Aprt Arf1 Arf3 Arf4 Arf6 Arfgap3 Arhgap26 Arhgdia Arhgef12 Arhgef4
Arid5a Arih1 Arih2 Arl10 Arl13b Arl2 Arl2bp Arl4a Arl4c Armc1 Armc6 Armc7 Armc8 Arpc5 Arpc5l Arrb2 Arrdc2 Arsb Artn Arvcf Asah1 Asb4 Ascl2 Asf1a Ash2l
Asph Aspscr1 Ass1 Astl Astn1 Asxl1 Atad2 Atad3a Ate1 Atf4 Atf7ip Atg10 Atg16l1 Atg3 Atg4b Atg4c Atoh8 Atp10a Atp13a1 Atp1a1 Atp1a3 Atp1b1 Atp2a3 Atp6v0b Atp6v1b2
Atp6v1f Atp8b1 Atpaf1 Atpaf2 Atrnl1 Auh Aurka Axin2 Azi2 Azin1 B3galnt1 B3galnt2 B3galt6 B4galnt1 B4galnt3 B4galt1 B4galt2 B4galt3 Bag1 Bag2 Bag5 Baiap2 Bambi Banp Barx2
Bcan Bcar1 Bcar3 Bckdk Bcl11a Bcl11b Bcl2l2 Bcl6 Bclaf1 Bcor Bicd2 Bid Birc6 Bloc1s3 Bmf Bmi1 Bmp2 Bmp7 Bmp8a Bmper Bmpr1a Bmpr2 Bnip2 Bok Bola1
Bphl Bpnt1 Brap Brca2 Brd3 Bsg Btbd1 Btbd6 Bub3 C1qbp C1ql1 C1ql2 C1ql4 Cab39 Cab39l Cables1 Cables2 Cabp7 Cachd1 Cacna1b Cacnb2 Cacng2 Cacybp Calm1 Calr
Camk1d Camk2b Camk2d Camkv Capg Capn2 Capn7 Capns1 Caskin2 Casp9 Catsper2 Cbfb Cbln1 Cbln2 Cbr3 Cbx1 Cbx2 Cbx3 Cbx4 Cc2d1b Ccdc106 Ccdc12 Ccdc124 Ccdc125 Ccdc126
Ccdc3 Ccdc40 Ccdc50 Ccdc69 Ccdc85b Cchcr1 Ccna1 Ccna2 Ccnc Ccne2 Ccng2 Ccnj Ccnl2 Ccpg1 Cct4 Cd151 Cd164 Cd47 Cd55 Cd68 Cd83 Cdc16 Cdc25a Cdc37l1 Cdc42bpb
Cdc42se1 Cdc5l Cdc7 Cdc73 Cdca4 Cdca7 Cdh16 Cdh24 Cdh3 Cdh4 Cdk5 Cdk5r1 Cdk5r2 Cdk5rap1 Cdk6 Cdkl2 Cdkn1b Cdkn1c Cdkn2a Cdkn2b Cdkn2c Cdr2 Cds2 Cdt1 Cdv3
Cebpb Celsr2 Celsr3 Cenpm Cenpp Cep135 Cep68 Cep78 Cetn3 Cfdp1 Cfi Cfl1 Cfl2 Cflar Cga Chaf1a Chchd1 Chchd4 Chchd5 Chchd6 Chd1l Chd9 Cherp Chfr Chgb
Chka Chml Chmp5 Chrac1 Chrna4 Chrnb2 Chst10 Chst11 Chst2 Chst8 Ciapin1 Cideb Cidec Cish Cited2 Ciz1 Ckap2 Ckb Cklf Clcc1 Clcf1 Clcn2 Clcn3 Cldn4 Clic4
Clk1 Clk3 Cln8 Clns1a Clock Cmtm1 Cmtm3 Cmtm4 Cnbp Cnih3 Cnih4 Cnksr3 Cnn3 Cnnm1 Cnnm2 Cnnm3 Cnot2 Cnot3 Cnot6 Cnot7 Cnr1 Cog2 Coil Col15a1 Col27a1
Col4a1 Col4a2 Col8a2 Commd3 Commd7 Comtd1 Copb1 Copg2 Cops5 Cops6 Coq10b Coq5 Coq9 Coro6 Cox11 Cox4i1 Cox5a Cox6a1 Cpe Cpeb1 Cpeb3 Cplx1 Cpne1 Cpne2 Cpne7
Cpsf4 Cpt1c Crat Creb1 Creb3 Creb3l3 Creg2 Creld2 Crip2 Crlf3 Crot Crtap Crtc1 Cry1 Cse1l Csf1 Csnk1a1 Csnk1d Csnk2a1 Csnk2a2 Cstf1 Ctbp2 Ctcf Ctdp1 Ctnna1
Ctnna3 Ctnnal1 Ctnnb1 Ctxn1 Cul2 Cul4a Cul5 Cxcl14 Cyb5b Cyc1 Cygb Cyld Cyp1b1 Cyp20a1 Cyp27a1 Cyp2r1 Dab1 Dact2 Dapk3 Dbf4 Dbr1 Dcakd Dck Dclre1a Dcp1b
Dctn2 Dcun1d5 Ddah1 Ddx18 Ddx19a Ddx19b Ddx20 Ddx28 Ddx31 Ddx4 Ddx5 Ddx59 Ddx6 Deaf1 Dedd Def8 Denr Depdc1b Dffb Dgat1 Dgkz Dhcr24 Dhps Dhrs1 Dhx32
Dhx9 Dido1 Disc1 Dleu7 Dlgap2 Dap3 Dll1 Dll4 Dlst Dlx2 Dmrt1 Dnaaf19 Dnaja1 Dnajb1 Dnajb4 Dnajb6 Dnajc1 Dnajc11 Dnajc16 Dnajc2 Dnajc4 Dnajc5 Dnajc6 Dnajc8 Dnali1
Dner Dnm1 Dnm1l Dnmt3b Dock1 Dock4 Dock7 Dok4 Dolpp1 Donson Dpagt1 Dph1 Dph2 Dpm1 Dppa3 Dpysl2 Drc8 Dsg2 Dstn Dtx4 Dtymk Dusp1 Dusp12 Dusp2 Dusp3
Dusp4 Dusp6 Dym Dync1i1 Dync1li2 Dync2h1 Dynll1 Dynll2 Dyrk3 E2f4 E2f5 E2f6 E2f8 Eaf2 Ebf1 Ecd Ece2 Ecel1 Edem3 Edf1 Eea1 Eed Eef2 Eefsec Efhd1
Efnb2 Eftud2 Egr1 Ehd3 Ehd4 Eid1 Eid3 Eif2a Eif2b5 Eif4a1 Eif4a2 Eif4e3 Eif4ebp1 Eif4g2 Eif4g3 Eif5a Elavl2 Elf1 Ell3 Elmod2 Elovl4 Elovl6 Emilin1 Emilin2 Emx2
Enc1 Endod1 Endog Eno3 Enpp4 Entpd4 Eomes Epb41l4a Epb41l5 Epc1 Epc2 Epha7 Ephb3 Ephb4 Epm2aip1 Epn2 Eral1 Erbb2 Ergic2 Erich1 Ern1 Etf1 Etnk2 Ets1 Ets2
Etv3 Etv4 Etv6 Evc Evc2 Evl Evx1 Exoc2 Exoc5 Exoc8 Exosc3 Exosc6 Exosc8 Eya1 Ezh2 Faah Faf1 Faim Fank1 Fars2 Fasn Fbln1 Fbn2 Fbxl15 Fbxl2
Fbxl4 Fbxl6 Fbxl8 Fbxo21 Fbxo22 Fbxo25 Fbxo27 Fbxo30 Fbxo42 Fbxo46 Fbxo7 Fbxo9 Fbxw11 Fbxw2 Fchsd1 Fdx1 Fem1b Fgd6 Fgf18 Fgf20 Fgf22 Fgf8 Fgfr1 Fgfr4 Fibp
Fjx1 Fkbp10 Fkbp4 Fkbp6 Flrt2 Flt3 Flt4 Fmnl1 Fn1 Fndc3b Foxc2 Foxd1 Foxd3 Foxe1 Foxe3 Foxj2 Foxj3 Foxl1 Foxm1 Foxo1 Foxo6 Foxq1 Fras1 Frat1 Frat2
Frmd6 Frs2 Fsd2 Fstl4 Fubp1 Fzd1 Fzd2 Fzd4 Fzd5 Fzd7 Fzd8 G0s2 Gab1 Gabarapl2 Gabpa Gabpb1 Gabra4 Gabra5 Gad2 Galnt14 Galnt2 Galr2 Galr3 Gapvd1 Gas1
Gas2l1 Gas6 Gata6 Gba2 Gbx2 Gcat Gch1 Gclc Gdf1 Gdf6 Gdnf Gdpd5 Gfer Gfpt2 Gfra2 Gga1 Gga2 Gga3 Ggh Gins3 Git2 Gjc1 Gjd2 Gli3 Glipr2
Glrx Glrx2 Glul Gmcl1 Gmeb2 Gmnn Gna13 Gnai2 Gnal Gnaq Gnas Gnb1l Gnpat Gnpda1 Gnpnat1 Golga1 Golga5 Golga7 Golph3 Golt1b Gorasp2 Got2 Gp1bb Gp5 Gpa33
Gpc1 Gpc3 Gpd1l Gpr135 Gpr139 Gpr180 Gpr26 Gpr85 Gprc5c Gpsm2 Gpt2 Gramd1a Grb7 Grhl3 Grm6 Gsk3b Gspt1 Gstcd Gstm1 Gsto2 Gstz1 Gtf2a2 Gtf2f2 Gtf2ird2 Gtf3a
Gtf3c4 Gtpbp1 Gulp1 Gsr Hace1 Hand1 Hand2 Has3 Hccs Hcrtr2 Hdac2 Heatr3 Herc2 Herc3 Herpud2 Hes5 Hexa Hexb Hhat Hhex Hhip Hic1 Hif1a Hif1an Higd1a
Higd2a Hint1 Hint2 Hipk3 Hira Hivep1 Hmg20a Hmga1 Hmga2 Hmgcr Hmgn1 Hmgn2 Hmgn3 Hmox1 Hmx2 Homer1 Homez Hook2 Hook3 Hoxa1 Hoxa10 Hoxa11 Hoxa2 Hoxa7 Hoxa9
Hoxb9 Hoxd1 Hoxd8 Hoxd9 Hp1bp3 Hps6 Hr Hs3st3a1 Hs3st3b1 Hs6st1 Hs6st3 Hsbp1 Hsf2 Hsf4 Hsp90aa1 Hspa14 Hspa1a Hspa1b Hspa1l Hspa4 Hspa4l Hspb1 Hspd1 Hspe1 Htr6
Htra1 Hunk Hyal2 Hyal3 Hyi Dap Iars2 Id2 Idh1 Idh2 Ier2 Ier5 Ier5l Ifitm1 Ifitm2 Ifitm3 Ifrd1 Ifrd2 Ift80 Ift88 Imp3 Igfbp2 Igfbp3 Igfbp4 Igfbp7
Igfbpl1 Igsf21 Ihh Ikzf1 Ikzf3 Il10rb Il1rap Il22ra1 Il6 Il6st Ilkap Impact Impdh1 Ina Ing1 Ing5 Inha Insig2 Rif1 Insm2 Ints12 Ints5 Ints8 Ipmk Ipo11
Ipo9 Ipp Iqce Iqcg Iqsec3 Irak1bp1 Irx5 Isl2 Islr2 Itfg1 Itga3 Itga5 Itgav Itgb1 Itgb4 Itpkc Itpr3 Jag1 Jag2 Jagn1 Jak1 Jak3 Jmy Josd1 Josd2
Jph3 Jun Junb Jup Katnal1 Kbtbd7 Kcna3 Kcna6 Kcna7 Kcnb1 Kcnc3 Kcnc4 Kcnj10 Kcnj4 Kcnk1 Kcnk15 Kcnmb4 Kcnn1 Kcnn2 Kcnrg Kcns2 Kctd12 Kctd13 Kctd15 Kctd18
Kctd5 Kctd8 Kdr Keap1 Khdrbs1 Kif13a Kif23 Kif5a Kifc3 Kin Kirrel3 Kit Klf1 Klf10 Klf13 Klf16 Klf2 Klf5 Klf9 Klhdc1 Klhdc4 Klhl12 Klhl21 Klhl9 Kmo
Kpna1 Kpna2 Kpna4 Krit1 Krr1 Ksr1 Ky Lama1 Lamc2 Larp6 Lasp1 Lbr Lbx1 Dld Ldlrap1 Lefty2 Letm1 Letmd1 Lfng Lhx2 Lifr Lig3 Lig4 Lin7c Lipe
Lmln Lmx1a Lmx1b Lnpep Lonp1 Lonrf3 Lrfn4 Lrig1 Lrig2 Lrp10 Lrp4 Lrpprc Lrrc25 Lrrc3b Lrrc40 Lrrc41 Lrrc58 Lrrc59 Lrrc8a Lrrc8d Lrrcc1 Lrrk2 Lrrn2 Lsm11 Lsm14a
Lsm14b Lsm2 Lsm6 Ltb4r2 Lypd1 Lypla1 Lyrm2 Lyrm4 Lyrm7 Lysmd2 Mab21l2 Madd Maf1 Mafg Magi1 Magi3 Magoh Malt1 Man1a2 Man2a1 Map1lc3b Map2k2 Map2k3 Map2k5 Map3k1
Map3k11 Map3k14 Map3k4 Map3k5 Map3k6 Map3k9 Gck Map4k5 Map6d1 Mapk1 Mapk6 Mapkapk3 Mapre2 Mapre3 Mapt Mastl Mat2a Matr3 Mbd2 Mbtps1 Mccc2 Mchr1 Mcl1 Mcm8 Mcoln1
Mcph1 Mctp1 Mcts2 Mdfic Mdh2 Mdm4 Me2 Mecr Med25 Mef2a Megf9 Men1 Mertk Mesp2 Mest Mettl5 Mfn1 Mgat4c Mia3 Mib2 Mipep Mixl1 Mkrn1 Mlc1 Mlf2
Mlh1 Mllt1 Mllt10 Mllt11 Mlxip Mmaa Mmd Mme Mmp14 Mmp15 Mgat2 Mov10l1 Pfn2 Mppe1 Mpzl1 Mrfap1 Mrm1 Mrpl18 Mrpl3 Mrpl33 Mrpl34 Mrpl40 Mrpl48 Mrpl49 Mrpl9
Mrps24 Mrps25 Mrps26 Mrps30 Mrps31 Mrps7 Msc Msh4 Msh6 Msi2 Msx2 Mta2 Mtch2 Mtdh Mtf2 Mtfr1 Mtmr2 Mtmr3 Mtmr9 Mto1 Mtrf1 Mtss1 Mtus1 Mtx1 Mtx2
Mus81 Mxd3 Mybl2 Mybph Mycbp Myd88 Myo10 Myo5a Myoz3 Nadk Nanog Nap1l1 Nap1l5 Nars2 Nbn Ncapd3 Ncbp2 Ncdn Nck2 Nckipsd Ncoa5 Ncor1 Ndel1 Ndfip2 Ndor1
Ndufa13 Ndufa6 Ndufab1 Ndufb8 Ndufc1 Ndufv2 Nebl Nefh Nefl Nek2 Nek7 Neo1 Nes Neurog2 Nfasc Nfat5 Nfe2 Nfyc Nhej1 Nherf2 Nhlrc1 Nhlrc2 Nipbl Nkd2 Nkx2-4
Nkx6-2 Nmt2 Nnat Nob1 Nog Arc Nol3 Nol7 Notch1 Notch2 Noxo1 Npas1 Npdc1 Nphp3 Nphs2 Npm3 Npr3 Nptx1 Nptx2 Nptxr Npy1r Nqo1 Nr0b2 Nr1d1 Nr1d2 Nr2e1
Nr4a2 Sf1 Nrarp Nrp2 Nrsn1 Nrxn2 Nsfl1c Nsun2 Ntan1 Ntn1 Ntng2 Ntrk2 Ntsr2 Nucleolin Nudc Nudt19 Nudt22 Nudt3 Nudt9 Numa1 Nup188 Nup43 Nup50 Nup88 Nup98
Nutf2 Nvl Nxf1 Nxph1 Oaz3 Odc1 Olfm2 Olig1 Olig2 Opa1 Opa3 Opn3 Optn Ormdl1 Osbpl11 Osbpl8 Osgepl1 Osr2 Ostf1 Ostm1 Otub2 Otx1 Ovol1 Oxct1 P2rx2
P2ry1 Pabpc4 Pacs1 Pacsin1 Pank1 Pank4 Panx1 Papolb Papss1 Paqr8 Paqr9 Pard3 Parg Park7 Parp1 Patz1 Pawr Pax2 Pcbp3 Pcdh8 Pcdhb12 Pcdhb13 Pcdhga10 Pcdhga11 Pcdhga12
Pcdhga4 Pcdhga5 Pcdhga8 Pcdhgb1 Pcdhgb2 Pcdhgb4 Pcdhgb6 Pcdhgb7 Pcgf2 Pcgf6 Pcid2 Pclo Pcmt1 Pcnp Pcyt1a Pcyt2 Pdcd2 Pdcd6ip Pdcd7 Pde4dip Pde5a Pdgfc Pdia3 Pdia5 Pdia6
Pdik1l Pdk2 Pdlim5 Pdss2 Pdxk Pdxp Pdyn Pdzd8 Pebp1 Peg3 Per2 Perp Pex11b Pex12 Pex16 Pex3 Pfkfb3 Pfn1 Pgls Phactr4 Phf5a Phkb Phlda3 Phldb1 Phldb2
Phospho2 Phpt1 Phtf1 Pi4k2b Pias4 Pigl Pigp Pigw Pik3cb Pim1 Pink1 Pitpnb Pkp2 Pkp4 Pla2g2d Plagl1 Plcb1 Plcg1 Plekha1 Plekhb1 Plekhh2 Plekhj1 Plod1 Plxdc1 Plxnc1
Plxnd1 Pmaip1 Pmpcb Pms1 Pnrc1 Podn Podxl Pofut2 Pofut4 Polg Polg2 Polh Polm Polr1e Polr2c Polr2h Polr3e Pomt2 Popdc3 Pou2f1 Pou3f1 Pou4f2 Ppa1 Ppa2 Pphln1
Ppia Ppib Ppl Ppm1e Ppm1g Ppm1l Ppp1r12a Ppp1r14a Ppp1r1a Ppp1r2 Ppp1r3c Ppp1r8 Ppp1r9b Ppp2ca Ppp2r1a Ppp2r2c Ppp2r5e Ppp3ca Ppp3cc Ppp6c Prdm16 Prdm4 Prdm5 Prdx2 Prep
Prepl Prkaa2 Prkab2 Prkag2 Prkar2a Prkce Prkcq Prkcz Pkd1 Rax Prlr Prmt7 Proc Prokr1 Pros1 Prpf38b Prpf4b Prpf6 Prr14 Prr3 Prrc1 Prrg4 Prss8 Psd Psma3
Psma4 Psma7 Psmb3 Psmc2 Psmd11 Psmd7 Pspc1 Pspn Pstpip2 Ptbp1 Ptcd1 Ptch1 Ptdss2 Ptf1a Ptger3 Ptges2 Ptges3 Ptgfrn Ptma Ptp4a1 Ptpn18 Ptpn2 Ptpn3 Ptpn9 Ptpre
Ptprg Ptprm Ptpru Ptrh2 Pttg1ip Pum1 Purb Rab10 Rab12 Rab20 Rab23 Rab31 Rab33b Rab8a Rabepk Rabgap1l Rabggtb Rabif Rac1 Rad18 Rad23a Rad23b Rad54l2 Rad9b Rae1
Raf1 Ramp1 Ramp2 Ranbp1 Ranbp17 Ranbp2 Rap2b Rasa2 Rasal2 Rasef Rasgef1b Rasgrf1 Rasgrp1 Rasip1 Rasl10b Rassf5 Rassf7 Rb1cc1 Rbbp5 Rbks Rbl1 Rbm12 Rbm12b1 Rbm17 Rbm22
Rbm34 Rbm38 Rbm39 Rbm6 Rbms1 Rcn1 Rcbtb1 Rcc1 Rce1 Rcn2 Rcor2 Rdh10 Rdx Recql Reep5 Rela Repin1 Rer1 Ret Rev3l Rexo2 Rfc5 Rffl Rfk Rfwd3
Rfxap Rgl1 Rgma Rgs19 Rgs20 Rgs7 Rgs9bp Rhbdl1 Rheb Rhebl1 Rhob Rhot1 Rhou Rims2 Rin3 Ring1 Riok2 Ripk1 Ripk2 Rmi1 Rnase4 Rnaseh2a Rnaseh2c Rnd2 Rnd3
Rnf10 Rnf11 Rnf122 Rnf128 Rnf13 Rnf139 Rnf14 Rnf149 Rnf151 Rnf167 Rnf170 Rnf180 Rnf182 Rnf2 Rnf24 Rnf4 Snurf Rnf44 Rnf6 Rnf7 Rnpep Robo4 Rock1 Rock2 Rogdi Ropn1l
Ror1 Ror2 Rpain Rpe Rpia Rpl10a Rpl13 Rpl14 Rpl17 Rpl18a Rpl22 Rpl27a Rpl28 Rpl32 Rpl35 Rpl36al Rpl37 Rpl7 Rpn2 Rpp14 Rprml Rps10 Rps15a Rps17 Rps19 Rps2
Rps20 Rps24 Rps6 Rps6ka1 Rps8 Rrad Rreb1 Rrs1 Rsbn1 Rsrc1 Rtn4rl1 Rufy1 Runx1 Rusc2 Rwdd1 Rxfp2 Rxrb Rxrg S100a13 Sac3d1 Sacm1l Sall1 Samd10 Sap18 Sap30
Sar1b Scand1 Scarb2 Scarf2 Sccpdh Scly Sct Scx Scyl3 Sdc1 Sdf4 Sdk2 Sec14l1 Sec24a Sec24c Secisbp2 Seh1l Sema3f Sema5b Sema6c Senp6 Senp8 Serbp1 Serf2 Sertad1
Sertad3 Sertad4 Sesn3 Setd5 Setdb1 Setx Sez6 Wbp4 Sf3a2 Sfrp1 Sfrp2 Sfrp5 Sp5 Sgcb Sh2b3 Sh3bp1 Sh3bp4 Sh3bp5 Sh3gl1 Sh3gl2 Sh3rf1 Sharpin Shc3 She Shox2
Shroom3 Shroom4 Sim1 Sirpa Sirt7 Six5 Ski Slc10a4 Slc11a2 Slc12a4 Slc12a8 Slc15a1 Slc15a4 Slc16a1 Slc16a14 Slc18a1 Slc19a2 Slc1a4 Slc20a1 Slc22a3 Slc24a4 Slc25a1 Slc25a10 Slc25a11 Slc25a12
Slc25a16 Slc25a25 Slc25a28 Slc25a32 Slc25a36 Slc25a4 Slc25a40 Slc25a42 Slc25a5 Slc26a2 Slc26a4 Slc26a5 Slc27a2 Slc27a3 Slc27a4 Slc2a1 Slc30a1 Slc30a5 Slc32a1 Slc35a1 Slc35a3 Slc35a5 Slc35b4 Slc35e3 Slc35f5
Slc38a3 Slc39a10 Slc39a13 Slc39a3 Slc3a2 Slc45a3 Slc4a2 Slc4a8 Slc5a5 Slc6a1 Slc6a17 Slc6a2 Slc6a6 Slc6a7 Slc7a5 Slc7a6 Slc7a6os Slc8a3 Slc9a2 Slc9a7 Slc9a8 Slit2 Sltm Smad1 Smad3
Smad6 Smad7 Smap1 Smarcb1 Smarcd1 Smarce1 Smc4 Smc5 Smoc1 Smoc2 Smo Smox Smpd3 Smtnl1 Snai1 Snai3 Snap23 Snap29 Sned1 Snip1 Snn Snph Snrpa1 Snrpd1 Snrpe Snrpn
Snta1 Sntb2 Snx13 Snx30 Snx9 Socs2 Socs3 Socs4 Sod1 Sorbs1 Sorcs2 Sox1 Sox11 Sox12 Sox17 Sox18 Sox2 Sox21 Sox4 Sox9 Sp8 Sp9 Spag8 Specc1 Spg21
Spint2 Spire2 Spock1 Spock2 Spr Spred1 Spred2 Spry1 Spry2 Spsb4 Srd5a1 Srebf1 Srm Srp9 Srpk1 Srrm1 Srrm2 Ss18 Ss18l1 Ssbp4 Ssh2 Sstr4 Ssu72 Ssx2ip St3gal4
St6galnac2 St8sia5 Stac2 Stag1 Stam2 Stambpl1 Stard3nl Stard7 Stat1 Stc2 Stk25 Stk3 Stk35 Strn Stt3b Stub1 Stx12 Stx6 Stxbp4 Stxbp6 Styxl1 Sub1 Sumf1 Sumo3 Suv39h2
Suz12 Svil Swap70 Sycp1 Syf2 Syngr2 Syngr3 Synpo2l Syt9 Tac4 Tacc2 Tacr2 Taf11 Taf12 Taf1c Taf5 Tal1 Tardbp Tas1r3 Tax1bp1 Tbc1d1 Tbc1d10a Tbc1d12 Tbc1d16 Tbc1d5
Tbc1d8 Tbc1d9 Tbpl1 Tbx18 Tbx4 Tbxa2r Tcea1 Tcf12 Tcf15 Tcf3 Tcp1 Tdrd3 Tdrd6 Tead1 Polk Terf1 Terf2 Terf2ip Tesk1 Tfdp1 Tfdp2 Tgds Tgfb2 Tgif2 Tgm2
Thap4 Thbs3 Thoc5 Thumpd1 Tial1 Timm10 Timm23 Timm50 Tinf2 Tiparp Tiprl Tk2 Tkt Tle1 Tle2 Tle3 Tle4 Tll1 Tln1 Tlx3 Tm2d1 Tm2d2 Tm2d3 Tm9sf2 Tm9sf3
Tmbim1 Tmc7 Tmcc2 Tmco4 Tmed10 Tmed8 Tmem106b Tmem106c Tmem11 Tmem131 Tmem132e Tmem135 Tmem145 Tmem158 Tmem160 Tmem163 Tmem168 Tmem17 Tmem177 Tmem41a Tmem43 Tmem44 Tmem47 Tmem50a Tmem54
Tmem62 Tmem64 Tmem70 Tmem80 Tmem86a Tmem9b Tmie Tmod3 Tmpo Tnfaip3 Tnfrsf21 Tnip2 Tnnc2 Tnpo1 Tom1 Tomm20 Tomm22 Tomm40 Top1 Tpbg Tpd52 Tpd52l2 Tpi1 Tpk1 Tpr
Tprkb Tpsg1 Tra2a Tradd Traf4 Traf6 Trappc3 Trappc6a Trhde Trib1 Trib2 Trib3 Trim13 Trim26 Trim27 Trim33 Trim39 Trim47 Trim50 Trim65 Trim7 Trim8 Trim9 Trip13 Trpc4ap
Trpm7 Tsc22d1 Tsen34 Tsen54 Tsg101 Tsn Tsnax Tspan12 Tspan15 Tspan18 Tspan4 Tspyl1 Tsr1 Tssk3 Tssk6 Ttbk2 Ttc14 Ttc9 Ttc9c Ttyh3 Tubb6 Tubgcp2 Tubgcp3 Tulp3 Tusc1
Tusc2 Twsg1 Txndc11 Txnrd1 Ubap2 Ubb Ube2a Ube2d1 Ube2g1 Ube2g2 Ube2i Ube2j1 Ube2l3 Ube2o Ube2t Ube2w Ube3a Ube3c Uba52 Ublcp1 Ubqln1 Ubr1 Ubr2 Ubtd1 Uchl3
Uchl5 Uck1 Uck2 Ugt1a1 Uhrf2 Ulk2 Unc13a Unc5b Unc5c Uncx Ung Upf1 Uqcrb Uqcrh Usf1 Usp1 Usp13 Usp16 Usp22 Usp29 Usp33 Usp38 Usp39 Usp43 Usp53
Ust Utf1 Utp14a Utp18 Utrn Uvrag Uxs1 Vac14 Vamp3 Vamp5 Vars2 Vash1 Vat1 Vbp1 Vcp Vdac2 Vdac3 Vegfa Vegfc Vezt Vldlr Vps16 Vps25 Vps26b Vps29
Vps36 Vps37a Vps37b Vps4a Blm Vrk2 Vrk3 Vsx1 Vti1a Vtn Vwa2 Wac Wars2 Was Wasf3 Wasl Wdfy3 Wdhd1 Wdr26 Wdr41 Wdr6 Wdr75 Wee1 Wif1 Wipi2
Wnt11 Wnt5a Wnt9b Wrnip1 Wt1 Wtap Wwox Xbp1 Xpa Xpnpep1 Xpo1 Xpo4 Xpo5 Xpo6 Xpr1 Xrcc2 Yap1 Yars2 Yeats2 Yeats4 Yes1 Yipf3 Yipf4 Ykt6 Ylpm1
Yme1l1 Yrdc Ythdf2 Ywhab Yy1 Zar1 Zbtb1 Zbtb25 Zbtb37 Zbtb40 Zbtb44 Zbtb5 Zbtb9 Zc3h12a Zc3h7a Zc3hav1l Zcchc3 Zcrb1 Zdhhc1 Zdhhc14 Zdhhc17 Zdhhc20 Zdhhc6 Zfand5 Zfp14
Zfp3 Zfp36l2 Zfyve16 Zfyve28 Zic5 Zmat3 Znhit2 Znrf1 Zpbp2 Zranb2 Zswim4 Zzz3

Gene list: TRIM28 19339689 ChIP-ChIP MESCs Mouse
Study: PMID:19339689
